TG(14:0/22:4(7Z,10Z,13Z,16Z)/22:6(4Z,7Z,10Z,13Z,16Z,19Z))
Homo sapiens, Harmonizome dataset HMDB Metabolites of Enzymes

Link: http://www.hmdb.ca/metabolites/HMDB42719
Set type: metabolite
Association: protein-metabolite associations by manual literature curation
Measurement: association by literature curation

Genes (34):
APOA1, APOA4, APOA5, APOB, APOC3, APOE, CD36, CEL, CES1, CETP, CPT1A, CPT1B, CPT2, DGAT1, DGAT2, LIPA, LIPC, LIPE, LIPF, LIPG, LPL, MGLL, MOGAT1, MOGAT2, MOGAT3,
MTTP, P4HB, PLB1, PNLIP, PNLIPRP1, PNLIPRP2, PNPLA3, PNPLA4, SLC27A1
